Compound: AZD 3147
Species: Homo sapiens
Database: Probes & Drugs

Targets (5):
- MTOR (mechanistic target of rapamycin kinase): cellular pActivity 8.82
- PIK3CA (phosphatidylinositol-4,5-bisphosphate 3-kinase catalytic subunit alpha): biochemical pActivity 6.04
- PIK3CB (phosphatidylinositol-4,5-bisphosphate 3-kinase catalytic subunit beta): biochemical pActivity 5.26
- PIK3CD (phosphatidylinositol-4,5-bisphosphate 3-kinase catalytic subunit delta): biochemical pActivity 5.03
- PIK3CG (phosphatidylinositol-4,5-bisphosphate 3-kinase catalytic subunit gamma): biochemical pActivity 5.2
